microRNA set: HECT domain binding (GO:0032399)
Species: Homo sapiens
Database: miEAA, GO Annotations indirect mature

microRNAs (1):
hsa-miR-335-5p
